Organism: Homo sapiens
Source: Harmonizome dataset COMPARTMENTS Text-mining Protein Localization Evidence Scores
Set type: cellular component
Association: protein-cellular component associations from automated text-mining of biomedical literature
Measurement: association by text-mining

Genes (107):
FTH1 FTL TF HFE TFRC HAMP CP CRP EPO TFR2 SLC40A1 CYGB HJV ALB HP HPR PTH GOT1 PDSS1 GOT2 GGT1 HBE1 HEPH ARL6IP5 CYBRD1
IL6 BTBD9 INS GGT2P AFP GDF15 LTF MYCN ALPG ALPP ALPL B2M CROCC TTR IGLV5-48 SEC23B SLC11A2 HBA2 SOD2 DLL1 HBA1 FTMT GPX5 GPX4 GPX1
CASR HHIPL2 IL2RA TRH ALAS2 CHIT1 TNFRSF11A TNF CD79A HBB CYP4V2 F2 CD4 TMPRSS6 FGF23 OR4F29 TXNL4B HPX HLA-C UROD VPS13D HRC ACE OR6B2 IL18
IFNA2 ACO1 SORBS3 FECH IGF1 PER1 PRRC2A PCBP3 KLHL17 FXN EPGN HLA-A EGF NAAA NDUFB9 TKT COG2 FLVCR1 IREB2 LEP MPIG6B IGLV3-10 IL1RN CDAN1 HHIP
MYOF SERPINA1 RRM2 CD163 RARS1 SCN2A RET

Gene list: ferritin complex
A protein complex that binds iron and acts as a major iron storage system. Intracellular and extracellular ferritin complexes have different ratios of two types of ferritin monomer, the L (light) chain and H (heavy) chain. (Gene Ontology, GO_0070288)
